Organism: Homo sapiens
Source: ChEA3 tissue library, breast
Content: genes co-expressed with the factor in samples of this tissue

Co-expressed genes (300):
RECK, CNRIP1, ADAM33, FBLN5, TBX15, LHFPL6, TPM2, LAMA4, NPR2, ABI3BP, PLPP3, NID1, CCDC80, EPAS1, SLIT3, FSTL1, PCDH18, ENPP2, KCTD12, COL6A6, LAMB1, RGL1, SERPING1, EFEMP2, DCN,
PLAC9, MFAP4, JAM2, EHD2, SKI, FBLN1, OGN, PLSCR4, IGSF10, TBX18, ISLR, DUSP1, DNAJB4, SGK1, CAVIN1, SELENON, COL6A1, EGFLAM, DDR2, GAS1, SH3PXD2B, VGLL3, CD34, TCF4, C1RL,
LDB2, GLT8D2, ADAMTS2, PDGFRB, SVEP1, PCOLCE, TGFBR2, CLEC3B, ATP2B4, PLPP1, SCARA5, ECM2, C1R, SPARCL1, TCN2, ADAM12, SERPINF1, DZIP1, ABCA10, TSHZ3, EBF1, OLFML1, OLFML2A, VEGFD, PDGFRA,
MEOX2, ARHGEF10, FILIP1L, ANPEP, ANGPTL1, ADGRA2, PODN, DPYSL2, CPZ, MARVELD1, LMOD1, ANK2, CCL14, ANTXR1, RCN3, PTPRB, ANGPTL2, CYYR1, PLEKHG1, KLF9, ADAMTS5, NID2, TIMP2, FBN1, APOLD1,
TWIST2, C1S, ARHGAP31, CFH, S1PR1, LAMC1, COL14A1, IL1R1, ENG, CD248, CACHD1, SLC9B2, BOC, SPART, FBLN2, TNFRSF1A, COL15A1, ISM1, PDK4, STX12, FMO2, PTGFR, DIXDC1, SSC5D, TGFBR3,
ADGRL4, PDGFD, SORBS3, IGF1, NFIX, LAMA2, ATF7, LRP1, CRTC3, ARHGEF7, PRRX1, EMP1, JCAD, COL5A1, ZFP36L1, EPB41L2, ADAMTSL4, SHC1, CALD1, CTSO, DENND5A, CXCL12, MPDZ, ITGA1, LOX,
THY1, ARHGEF25, DENND2B, ABL1, DPT, ACTA2, KANK2, COL1A2, RPS6KA2, RHOJ, KIRREL1, EVC2, CYB5R3, MMP2, RUSC2, BTNL9, SPON2, COL6A2, DIPK2B, KANK1, PPFIBP1, COL4A2, TNN, TEK, AQP1,
TCF7L2, CTIF, EZH1, SLC25A27, CREB5, CCL15-CCL14, PML, COL16A1, ARHGEF40, CD93, COL5A2, WASF2, CALCOCO1, SNED1, COL4A1, MMP19, SH3D19, TBC1D2B, SRPX, PPP1R12B, CDH5, DCHS1, EVC, ZCCHC24, OSBPL1A,
PDZRN3, LHFPL2, NDEL1, JAZF1, ADCY3, FBXL7, PXDC1, RP5-1052I5.2, MAP4, KLF13, SGCB, LIFR, MSRB3, ANKFY1, EGR2, ZBTB47, GIMAP8, ZFP36, EBF2, MME, DSEL, ITGBL1, RERE, PLOD1, RUNX1T1,
IGFBP6, C1QTNF1, CLEC14A, TAMALIN, TWIST1, IRAG1, FAM13A, CPXM2, RAB3IL1, OSR1, GIMAP6, SLC23A2, PECAM1, FKBP7, JUN, MRC2, LYVE1, LENG8, PLTP, GSN, ALDH1L2, EGR1, ECSCR, ARHGAP17, PDGFRL,
CD36, DAAM2, RBFOX2, PHLDB1, ADCY4, FGF7, MMP23A, PEAR1, MEOX1, CLMP, COL6A3, H6PD, DNAAF9, HOXD9, SLFN11, MFGE8, NNMT, FXYD6, LPAR6, PTPRM, CSF1R, GFOD3P, KDR, SMIM10, PGAP4,
ZFHX4, HSPB2-C11orf52, P3H3, WDR81, ZNF521, SH3GLB1, PALD1, WWTR1, SCARA3, PCDHGB7, NUMBL, TNS2, RCBTB2, TGFB1I1, CTSK, VCAM1, ZYX, SCN4B, MAP3K6, A2M, CD302, PAMR1, SASH1, GOLGA8N, KLF6

Transcription factor: PLAGL1 (PLAG1 like zinc finger 1)
